microRNA set: Ddc
Species: Mus musculus
Database: miEAA, miRTarBase mature

microRNAs (2):
mmu-miR-122-5p mmu-miR-124-3p
